Organism: Danio rerio
Source: Gene Ontology annotations
Aspect: biological process
Evidence codes: IMP mutant phenotype

Genes annotated directly (1):
- dhx8 (DEAH-box helicase 8): acts upstream of or within, IMP PMID:22411201

GO term: mRNA splicing, via endonucleolytic cleavage and ligation
Splicing of mRNA substrates via recognition of the folded RNA structure that brings the 5' and 3' splice sites into proximity and cleavage of the RNA at both the 3' and 5' splice sites by an endonucleolytic mechanism, followed by ligation of the exons.
Identifier: GO:0070054
Parent terms: is a RNA splicing, via endonucleolytic cleavage and ligation; is a mRNA processing
